Organism: Sus scrofa
Source: Gene Ontology annotations
Aspect: molecular function
Evidence codes: IBA biological aspect of ancestor; IEA electronic annotation

Genes annotated directly (3):
- CD44 (CD44 molecule): enables, IEA; IBA
- LYVE1 (lymphatic vessel endothelial hyaluronan receptor 1): enables, IEA; IBA
- IMPG2 (interphotoreceptor matrix proteoglycan 2): enables, IBA; IEA

Genes annotated directly: enables, IEA (17):
ACAN, BCAN, CEMIP, HAPLN1, HAPLN2, HAPLN3, HAPLN4, HMMR, HYAL2, ITIH1, ITIH2, NCAN, STAB1, STAB2, SUSD5, TNFAIP6, VCAN

GO term: hyaluronic acid binding
Binding to hyaluronic acid, a polymer composed of repeating dimeric units of glucuronic acid and N-acetyl glucosamine.
Identifier: GO:0005540
Synonyms: hyaluronan binding
Parent terms: is a carboxylic acid binding
